Gene set: PMC5136547 F1
Species: Homo sapiens
Database: Enrichr library PFOCR Pathways 2023
Study: PMC5136547
Set type: genes read from a pathway figure of a published paper
Resource: https://pfocr.wikipathways.org/

Genes (14):
- STAT2 (signal transducer and activator of transcription 2)
- TRAF6 (TNF receptor associated factor 6)
- JAK1 (Janus kinase 1)
- STAT1 (signal transducer and activator of transcription 1)
- JUN (Jun proto-oncogene, AP-1 transcription factor subunit)
- TRAF3 (TNF receptor associated factor 3)
- IRF3 (interferon regulatory factor 3)
- MAVS (mitochondrial antiviral signaling protein)
- TYK2 (tyrosine kinase 2)
- RNASEL (ribonuclease L)
- MX1 (MX dynamin like GTPase 1)
- FOS (Fos proto-oncogene, AP-1 transcription factor subunit)
- CXCL10 (C-X-C motif chemokine ligand 10)
- TLR3 (toll like receptor 3)
